bone remodeling
Homo sapiens, Harmonizome dataset GAD Gene-Disease Associations

The continuous turnover of bone matrix and mineral that involves first, an increase in resorption (osteoclastic activity) and later, reactive bone formation (osteoblastic activity). The process of bone remodeling takes place in the adult skeleton at discrete foci. The process ensures the mechanical integrity of the skeleton throughout life and plays an important role in calcium homeostasis. An imbalance in the regulation of bone resorption and bone formation results in many of the metabolic bone diseases, such as osteoporosis. (Gene Ontology, GO_0046849)

Set type: disease
Association: gene-disease associations curated from genetic association studies
Measurement: genetic association by data aggregation from genome-wide association and other genetic association studies

Genes (1):
- VDR (vitamin D receptor)
